Set: RAD21 IMR-90 hg19
Species: Homo sapiens
Database: Enrichr library ENCODE TF ChIP-seq 2015
Set type: target genes near binding peaks of a transcription factor in ChIP experiments
Resource: http://genome.ucsc.edu/ENCODE/downloads.html

Genes (2000):
RASGRF2 CDS2 PA2G4 WASF3 AP5S1 PLCXD2 VCAM1 HSBP1L1 ZBTB21 TIFA DDX60L OCRL NAA20 PCYT1A FBXW2 MIR1538 YPEL1 ESYT2 RPL11 FAM220A CFL1P1 ZNF425 SH3PXD2A HNRNPUL1 PGAP4
MRPL24 INTS3 SIX5 CFAP299 LOC100505549 ACBD5 CEP85 NOXA1 IK ZNF321P IFT46 LOC100506190 TUT7 TIGD7 KIRREL3 MIR1322 BMS1P4 CERCAM SLC25A15 AMN1 RAD52 HSDL2 FUCA1 MED8 ARPC3
RNF123 GRHL1 COG7 VPS13D ELP2 VCAN RNASEH1-DT CD248 DCAF17 DTNA ZNF629 TMEM42 TENT5A TMEM35A ITGB3 FES SGO1 LOC285375 POLR2D C1orf220 NDUFAF1 PCOLCE REL-DT COL21A1 FNBP1
DNAH3 MMAA MRTO4 MRPL58 IL21R HOMER3 SLC25A39 ANKRD31 TREX1 ULBP2 COMMD2 VPS37D AMACR TBPL1 KBTBD7 SMAD1 RHOBTB3 HIC1 PHLPP1 MRPS18A FDPS PAM BCL7C SNX4 DOCK4
ERMN KDM3B RNFT2 MAN1B1 LARS2 VAV2 TTC38 ALG9 CLDN11 OXTR DOP1A ZNF778 ZNF224 TMEM106C TECR WFDC10A NIPAL3 SMIM13 RBBP8 ERP44 RPGR CYB5R5 TTC27 CAMSAP1 TNKS2
BCL7A SNHG11 METTL4 MCM3AP-AS1 ROR1 TTC28 TXNDC12 ISG15 ZNF212 SNCB KCTD13 PRSS30P MICAL1 NAV1 SPRED2 TOR1B ARPIN STRADB ZNF785 QSOX1 RUFY4 NCOR1 CCDC149 HNRNPU SNHG7
PCDHB13 LOC729506 TTC7B ZNF37A NDUFA8 ALDH6A1 GGCX FIBP LINC02875 BBS10 FAM171A2 LRWD1 CAP2 GALNT14 RSPO2 BAG3 RNF146 ZKSCAN8 TERF2 PRSS50 COMMD3 ANP32B BET1 SFR1 THSD1P1
LOC401052 ATRN ALG5 PDZD11 RAMAC PARL TMEM116 MAPK14 MXD1 RERG MFSD6 GNB2 DCTN1 LRRC42 COQ10A FLJ45983 SGCE ZNF329 TOMM22 COL6A3 RELL1 IARS1 MIR4435-2 MEGF9 RPL26
LOC286002 MAVS SH3BP2 TSEN2 PIGK GUSBP4 LOC641467 SEC23IP CAPN5 IL12A WDFY1 GGNBP1 SRP9 PROSER2 NDUFB10 KIF20B PRCP SLAIN2 SLC60A2 CDK7 GRB10 FZD1 LOC145783 HAS3 INTS1
C2CD3 AP2A2 NLE1 LRRIQ3 LOC100506385 CIBAR1-DT ALG10 ADPRS AREL1 ABCE1 AXIN1 MIR3661 ZNF45 LDLRAP1 MET KIF9-AS1 MIR3655 UCP2 IL17D PIGC POLR2C ZNF474 RSRP1 ACTBL2 MRPS10
TMEM135 NEURL3 PSMG4 PDLIM5 GTSE1-DT SAE1 VAMP1 SERAC1 NABP2 RUBCN CSTF2 INHBA RSAD1 NDUFAF6 ABTB2 PLEKHG3 USP4 DCN SNRK MRPL44 TRAF4 CDKN1A FAM13B SNORD111B MRPL17
RRP1 FOXC2 PMS2P3 ADIPOR2 SURF1 RNF224 DLEU1 BDKRB1 ZNF568 NEDD4L MAPK8IP1 LRRC49 MX1 RPL3 GSS NDUFA6 CCDC7 BECN1 EDAR STAM PPIB ASB16-AS1 RNPS1 PIK3CD AACS
ZKSCAN2 SYNE2 ENDOD1 ZSCAN16 TUBG1 UTP25 PEX13 STEAP1 KIFC3 SPAST TAF1C GATA3 HSD17B6 CPSF1 TBX1 B4GALT5 CSRP2 TUBA1B CDKN1B COMTD1 SAAL1 PARP3 HAUS6 PTGES MORC3
ZCRB1 EXTL3 POFUT2 ATG14 ATP5MJ TTLL1 FBXL8 PKN3 ZNF264 PCDHB10 LINC00313 CD99P1 MIR4519 TCF7L1 TUFM NEMP2 ADGRL2 RAB3A SF3A1 DLX2 LOC284751 SLC25A4 CYP4V2 NMI HEBP2
PRECSIT STMP1 FAM225A SLC25A12 RIOK1 CSPG4 TBC1D10B LOC100288911 TEX22 IRF9 STEAP2 FAM66B SMDT1 GFRA1 WDR91 APOO RAET1G TRO R3HCC1 CCDC121 NUDT17 LIX1 NOM1 RPS10 KBTBD6
THOC5 ECI1 TOMM6 PIGL SEPTIN11 PCF11 TOX4 LOC648691 ECHDC2 CCT6A NCKAP5 FITM2 CPA4 CREB3L1 RIBC1 PALM2AKAP2 ERF MTMR10 SLC9A5 COA3 PLAT SP110 LOC100130890 RAB27B SNAI3-AS1
KCTD12 CD82 PEDS1 IL6ST SLC35B1 SNF8 EFCAB7 NFKBIA STIMATE-MUSTN1 DPH7 DAAM2 CDIPT CASTOR3P CLASP2 EIF1AX GEM CDK5RAP1 F5 MXI1 IBA57 STX12 LOC100288842 LZTR1 PRPF8 ACSL4
METAP1D CDAN1 NELFCD HTR1E CDK15 LMTK2 EP300 ZNF783 DGKI TMED8 BATF2 ECM1 NIPSNAP2 CNOT2 TNFAIP8 RPL36AL NSUN6 NBEAL2 SPG7 BZW1 TMEM134 ZBTB7A LOC100288428 TDP2 EFHD2
SCN3A BCAR3 VDR CDC42SE1 C5orf15 KHDC4 POLR2J UQCC2 MAN2B2 MIR4741 CRAMP1 MOCOS GPRIN1 MALL DENND3 PAMR1 PTGFR PTPRE PMPCB PIAS3 TCHP REV3L KLHL12 CXCL2 NCAPG2
MIR4449 HPCAL1 RPL5 EFNB1 NENF STIMATE CATSPERD CD55 DYNC2H1 ABCA2 PRORSD1P MIEN1 FZD9 SCG2 ZNF764 ARSK MYO18A EPHA4 PCDHB7 GREM2 MIR152 ATP9B RASL11B IFT38 PEDS1-UBE2V1
PYCARD CCDC136 CCDC9B CABYR MAPK8IP3 RICTOR LRRC8A ZNF14 PLPP6 NSMCE3 TCIM RBM5 CATSPER4 VPS13B AK9 TIMP2 SPSB1 ACAA2 TCTN3 ATN1 RPL22L1 RNF144B MFSD11 SUPT3H ECE2
C17orf67 TENT4A GALE NOC3L LRCH3 DEF6 TSC2 CASP3 ARMC9 ZNF160 UQCRQ BBS12 CFAP45 SARS1 NME1 ANXA5 EIF4EBP3 PARPBP C2CD2 RPP40 SPOCK1 USP15 SURF2 GFM1 LEMD2
ITPRIPL2 PPP1R21 NIN KRTAP1-1 AMZ2P1 PRPF18 RFC2 HSD17B11 GATB HS3ST1 MICAL3 ANAPC16 ART5 ARL2BP PRKCSH CAD IFI35 C7orf57 SZT2 NDUFAB1 WRAP73 FPGT-TNNI3K TSPAN16 NLRP14 SMAP2
MMP10 ATE1 RPRM GUCY1B1 SOCS3 MICOS10 FGD6 KPNA6 ZNF621 CCPG1 UBA7 C1S HSPA2 RELT GNA13 WDR55 PJA1 CCT8 SYS1-DBNDD2 GMIP TOMM34 SLC16A14 PUS7 PTGR2 DNAL1
PDGFRB RPS3A LCLAT1 NSMCE1 ZNF365 CNNM4 RNF138P1 LOC100268168 DERL1 DPEP3 SNX19 SPATA24 RBM47 ANKS6 CABCOCO1 SLC38A4 NRP1 SLC7A11 GPR75 GTF2H5 PLCD4 RPS26 TSSK3 METTL21A MED4
ATP13A2 PARK7 GDPD1 TBCE CRISPLD2 ATP5ME TLL2 CCDC15 HIF1AN PLEKHF2 ARHGAP10 MKNK2 ATXN3 RBM17 CENPL USP53 MRPL39 KICS2 COL8A1 NMUR1 CUL9 SMCO4 NDFIP1 CPE RETSAT
SLC35B2 TOMM20L MDP1 STAG3L4 LOC100505933 ATP9A MSL2 MIR4435-1 CYB561D1 FTSJ1 EXOSC6 DDX20 SP140L RAPGEF6 TPP1 HECTD4 TSPAN10 CIMIP5 SDC1 STX6 KIFAP3 SLF2 THOC1 FGF7 TMEM117
ZDHHC1 NALF1 STXBP6 ERRFI1 ARL2-SNX15 PPA1 PBX3 URGCP-MRPS24 TEFM REEP6 SPRY4 LOC91450 PACC1 ARFRP1 SPATA7 PAK6 HACL1 RPL37A MIR636 MLLT11 ZNF3 PLAUR C3orf52 SCN9A ZNF362
SAXO6 PPP1R14A ZMYM1 SEMA3A DYNLRB2 LRFN5 IL15 TBC1D13 RAB6A NLRX1 LRRC58 PLEKHM3 NIP7 SRSF4 MTERF1 APOBEC3C TSPYL5 POLR3C RGCC COMMD3-BMI1 RIPK2 KCNS2 ST6GALNAC4 UNC13B ANO3
TRIM44 ARL5B UBAP1 NAE1 MARK3 STX10 RRS1 DIPK1A ATP7A LOC401397 PARP1 RABGAP1L WDR59 CBS MIR4322 ARL6IP1 CIAO1 LOC100128071 HACL2 SPIN4 TMEM208 PRICKLE2 H1-1 ANKZF1 B4GALNT1
DSP SS18 NECAB3 SH3BGRL3 ARL4D ELOVL2 SYN1 LOXL1 EHD1 METTL2A WWC1 UTP14A PARP10 LOC338758 C11orf71 KIT RPL36A-HNRNPH2 LRIG1 SNORA50C IFT122 CLIP3 ATIC PSMD9 ZNF214 MELTF-AS1
CPZ CES3 RANBP2 DESI2 ZCCHC4 TIMM8B MESTIT1 LOC100505795 NAPEPLD C1QL4 DNM1 TMBIM1 MACROD1 BTBD3 FPGT FGGY C6orf120 ANKMY2 DENND4B TPTE2P1 LOC388796 TSNAXIP1 RBM18 CYRIB RNF4
CCDC24 NEURL2 AQR DNAJC18 CPNE4 DGCR2 TTC8 TOP1 FZD4 SLC27A2 LOC100507266 LRRC71 TMEM59L ADAP1 PGAP3 TFAM LRRC59 AGAP2-AS1 FBXO30 MDH2 LINC00240 TMCO1 SPECC1 TRAPPC2 TRIM45
MANBAL GEMIN7 FHIP2A DUS4L CASP8AP2 PSMB10 ALKBH3 BAHD1 TMSB4X CAMK1 SCN8A LRIG2 OR2L13 CLHC1 APBB1 ZNF20 ELOVL5 SMIM15 TBC1D25 ZNF221 KLHL42 NRTN ARHGAP12 F2RL1 EIF2AK4
MELTF ERMARD GK5 MFSD2A MBD4 GLS TMEM128 STRBP GRIN2C LOC100131347 TSLIG3C AQP11 MICOS10-NBL1 ZNF543 RAP2B ARL8B NUFIP1 ERAL1 SNW1 FBXO34 MTMR12 GCHFR PCDHB12 ARHGAP20 TTLL13
CNNM3 FRA10AC1 JMY SHC4 MAP4K3 BOK FAM225B ARHGEF18 ATP6V1G1 COL15A1 TMEM222 CREB3L4 ZNF746 LXN MAPT LNPEP AGFG1 MIR718 EFNB2 USP46 CREG2 H2AC8 TMEM63A CSPP1 SMTNL2
FLJ40852 LOC100507501 PDE7B SF3A3 RPRD1B MTMR7 CCDC102B PLXDC2 CSF1 AP4B1 PALM3 SH3GLB1 MAST1 YTHDC2 KCNG1 DOC2GP YKT6 ARHGEF28 BMPER FAM161A TAOK3 PCDHGB7 POFUT1 TP53I11 DET1
CAST CRK FOXA3 EMILIN2 MVP ZNF438 MRPL37 IRS2 C6orf89 CFAP298 AAGAB OFD1 SNAPIN WASHC5 RADX EIF4A3 CXorf58 ARPC1A GALNT4 BRMS1 MMP19 ADAMTS5 RUNDC3A RBM20 SLC4A4
FAM131C ANKRD18DP TOGARAM2 CENPV XRCC4 LEKR1 TMED3 RNLS EXD3 NDUFV1 MIR3939 CNBP TMEM167A C6orf52 SLC30A5 ELL EIF6 FAM8A1 ALAD AADAT CYB5B CMPK1 ENOX1 RECK ZDHHC6
CD80 ADO TRPT1 SVEP1 CMTR1 EMC4 AKAP9 STK16 TRAK2 ARV1 RAB14 GJC3 APCDD1 COXFA4 LOC100271836 SOX13 PLXNB3 ALG12 P4HA3 GPAA1 EFCAB6 BLM LYSMD3 ACTG2 FBLN2
LOC646903 EDEM1 INO80D FKBP1A PRKCG ZNF696 VTI1A PMM1 THAP7 ANKRD52 HEXB NF1 RNF115 RNF215 PEX7 LOC678655 LOC254128 PTGS2 VPS35L PSTPIP2 EIF2D GGA2 GMPS NOD1 UBA52
PXK SH3GL1 RAB11FIP2 PDXP DNAAF10 CIMAP1C ERI1 EPRS1 SEPSECS VSIG10 GRAMD1C SLC38A10 DMAP1 NRF1 BRF2 DYNLL1 ARMC7 SLC14A2 TLCD1 IQCC KCTD18 PPARG TNS1 PLEKHG4 TMEM47
DHX35 OMA1 DGAT2 DARS2 API5 SH3TC1 MREG MIR639 NDST3 PCIF1 CFAP251 ATG10 UNC79 IPO9 LACTB SLC25A22 TCEANC2 USP18 KY RAB3IP HABP4 ANXA2R RAB3B EXO1 RWDD1
FLJ43390 CSTPP1 TATDN3 INO80E RPL36A MRI1 MIR155 NRN1L CYB5A TRAPPC5 ZNF582 MIB2 C4orf36 IFT172 VAT1L FUNDC1 SKIC3 TRAPPC2B SYP OGG1 CLTA DHX15 NOL7 RPP38-DT LOC100125556
NRIP2 UGCG SRSF3 ZNF354A FBXL20 BICRA PCDHB5 MGAT5B MGC12916 KRT8 ITGA11 DDHD2 RCN2 CDC42BPG FAM161B TMEM186 FAM241B NAAA GBA1 FIG4 MFN1 NSL1 ZNF408 COG8 ALDH7A1
ZNF638 NEIL2 SLFN5 CHST7 ABHD3 N4BP2L2 RPRD1A SAR1B ANKRD39 TPGS2 LGR6 PRKCA ACTR6 USP25 DDI2 BRIX1 NDUFA2 LOC100131366 DSTYK TRIP4 PTP4A2 GLIPR2 NSMCE2 MIR1247 CRYL1
PRDX4 CRLF3 FAM227B LRP12 MRPL30 DPY19L1 GLCE FSCN1 TCIRG1 KLHL11 FLT3LG CABIN1 PSMG3-AS1 SMIM29 NXN C1QTNF2 ASB16 AMPD2 NTHL1 TMT1B CELF1 NOL4L SRRM3 NOP10 RNASE8
GNB1L RIGI PUS7L SSBP2 GEMIN4 FGFBP2 RRP36 STARD10 DHX34 FABP5P3 VEGFA GPR75-ASB3 ZNF502 ZNF786 PARN ABI1 TSFM PDS5B UNC5B TRIT1 RARS2 KNOP1 ABR MISO1 GATAD1
CCDC138 TSC22D3 RRAGA PTPRG LOC643037 TPH2 DYNLT1 SNRNP200 SNAPC3 WFDC3 GAS7 VCPKMT ZNF341 ERLIN2 GNAI3 LOC646278 DBNL CCDC142 EPSTI1 MBD5 CRACR2A ZFYVE9 ENSA RPP14 SGPP1
LOC100272228 ZNF526 RGS9 ZNF547 FADS1 LOC100507564 TMEM150A JAK2 MAP3K1 EIF3G NOB1 BTBD18 CEBPA GLIPR1L1 AKAP17A IFT56 RPS4X CTR9 RHOC ALG13 TSNAX SCAP UQCC6 ELP3 PHOSPHO2
KLHL28 SIRT4 TMEM120A ANAPC7 FAM241A PDLIM7 HSF2BP ZNF25 MAPKBP1 SCARNA2 TAF9B KCNT1 GLB1 KLHL27 MTMR6 TMOD4 CIBAR1 DRC2 DDX47 OTUD3 ROMO1 LINC02913 MITF ARHGEF39 LOC646626
ATP6V1D NUDT9 GGCT FOXL1 ACADS EMC1 TPPP3 TRPA1 NR4A3 MFAP2 PSMG2 CHN1 FKBP15 OSBPL5 MOB3B SERPINE1 MIR4492 ATP5PO ARSJ SLC22A17 SFRP1 SLC25A30 SAXO5 SNRPF STX4
SDHD ACCS ITPK1 PDCD1LG2 PTPRU DPH5 PTBP3 RGS10 CREBL2 RAD21L1 ACER2 MT1DP PEX3 MIR2277 EMP3 ANKRD63 C2CD5 LOC647323 ZNF500 MIR191 COMMD1 MLLT3 FAM124A ATXN1L UCK1
ACYP1 IFFO1 TUBGCP3 CMTM4 NACC2 NME1-NME2 PSMD6 SMYD3 TIMM17A RAB21 CKLF ZNF217 YDJC ZEB1-AS1 MARS2 PTCH1 TICAM2 MOSPD2 CDPF1 TMCO6 CYTH3 ELK3 STOML1 DUSP18 LAPTM4A
DTWD2 TTPAL BNIP3L MIR3175 LOC554206 FAM3C SAT1 LIN7B PTPN1 NFAT5 DYNC2I2 LOC285626 PCDHGA12 PABIR3 TSC22D4 VPS4A CRKL HAUS5 PXYLP1 RGPD8 LPP-AS2 PTPRN2 MT1X XXYLT1 ATXN7L1
SLC25A5-AS1 ZSCAN21 AGO1 MOXD1 CTSC PLEKHA2 IRAK4 WLS LOC100506428 CARS2 TSR2 ZNF83 CKLF-CMTM1 CZIB PHF1 MC1R LYRM9 JPX CEP20 ZNHIT6 FOSL1 FNIP1 SPAG6 TMEM14A PLCL1
PSPH IFITM2 BEND3 TNFRSF19 TOR1A CCDC28B POLR1F YTHDF2 PIK3IP1 HGF LOC100287042 MKNK1 OLA1 DNAJC11 GLTP NOL6 KCNF1 TLR6 ZNF75A ZNF471 NFS1 ELOF1 KDM1A RALGPS2 C6orf147
FAM91A1 PI4KB GYPC MIS18BP1 ZNF563 FNDC4 GPR160 MANEAL MSX2 HSPA4L SPRY2 LPGAT1 HDDC3 FBXL5 TSPAN6 ELMOD2 ATG4C SCN2A TAMM41 ZNF816 CA12 ANKDD1A MICALL1 ZFAND6 PODNL1
CXCL3 RNF2 TP53INP1 IL7R MKRN2 GALNT11 IGFBP5 RIN2 GPX4 NAPB HS1BP3 RHBDD2 ZNF461 SOAT1 ABCC4 RNF216 PLCE1 VPS13C TEDC1 ME2 MALAT1 LOC388906 TIMCC ADRB2 NUDT22
NRIP1 ACAD8 PRELID2 POLR3A TIMM17B NEK5 OR51E2 NT5C3A MRPS2 CSDE1 OXLD1 LRRTM3 QRFP CALB2 PIN1 ZNF79 SPEF2 PHKB SMIM19 CASP7 HAUS7 ITM2C RPL39 ABCB7 BICC1
UBAC2-AS1 WWC2-AS2 SLC8B1 HUNK CCDC87 ANXA11 SMIM43 SLC7A5P2 PPP1R8 WDR19 LOC100506474 TSC22D2 C3orf80 LOC100134259 SLC19A1 CIITA PRPF38B ANKRD6 TAOK2 KLF2 NR1D2 ZNF625-ZNF20 SLITRK6 KIZ MED12L
LOC100505676 YAE1 CLIP2 TMEM9B RPS15 CFAP126 CRYBB2P1 UBA6 MME PARD6B SEMA3G NCKIPSD NMB CORO1A CATSPERT TFB1M PHKG1 TXNRD1 GFUS TTC22 SNORA17A AHCYL1 ELP6 LRRC4C FCSK
CTNS DPH2 STYK1 PPP3CA-DT PDRG1 FKBP1A-SDCBP2 RPL26L1 PCSK7 MIR3180-4 BMPR1B ZNF271P HYCC1 TMC7 LTBR PHF20 RETREG3 TRPC4AP CRBN VSIR IGF2BP2 UCHL5 DNTTIP1 C1orf115 CCDC175 REEP5
LOC100507156 KIAA1328 CCDC83 RPL36 HRH1 ST3GAL6 ZNF625 SEC22B ZCCHC14 BDH2 RADIL DTD2 RAB24 MRPL38 VAPA HROB ATP6V1C1 PRPF38A TMEM62 CDK8 RCAN2 LOC730102 TSEN15 FAM66C PDE4A
ELMOD3 GRWD1 LIN7C FBXO10 FN1 TSNAX-DISC1 SPECC1L PRPS1 CCDC107 EARS2 MIR564 ZSCAN30 NCOA5 KDELR3 RCE1 ZC4H2 EPOR FGF5 ZFAND5 NOTCH2NLA COCH SHLD1 LOC727710 SLC26A6 TIPRL
NPC1 LYST HNRNPM COIL COMMD6 WASF2 DNM3OS SCARNA17 TMEM50B GLB1L LOC728084 TMEM170A PRRC2C LMOD1 KDELR1 ZNF286A IL17RC STAG2 RRP1B ULK2 LINC00114 RFX2 PDLIM3 ADSL SNTB1
CBR4 KAT5 EXOSC9 LINC02872 ZNF451 FTX BABAM2 FANCD2 DNMT3A C21orf58 NPPC UBLCP1 PPP4R2 SPATS2 CALM1 ARGLU1 BDKRB2 N4BP2 ARPP19 GPR107 CASZ1 NTF3 FHOD3 KIF22 SMTN
MALSU1 PHOSPHO2-KLHL23 IER5L PCDHGA2 BIRC3 GPKOW NCOA2 LMCD1 CEP135 ARFIP2 HBQ1 FAAP100 LOC284385 TLR1 SHC3 INTS14 SCAF11 PLA2G3 ABHD2 SNRPE IGF1 TBC1D4 KDM6A BAG1 EPHB3
RAB15 GGACT UBE3D MIR22 C1RL PDZRN3 JDP2 RAD1 TGFB1 ZC3H7B MIS18A TNFAIP3 SOD3 DUSP11 ACOT13 CLTB XTBD1 UBE2G1 RPS6KA4 ADD3 SRF BLTP3A IFT25 ZNF772 TMEFF2
TIGD4 CIB2 DYNC2I1 TLR10 ZNF627 MGAT2 H2AX LOC100287765 ETFRF1 PWWP2A ZNF354B CIAO3 SDSL DNMBP CFAP210 MOB3A UST SCRIB NAF1 IFT70B SGCZ SYTL2 PRR7 RBM34 PMS2P5
RSBN1L ABCA17P ARL15 BAK1 EXT2 DENND6B LOC100507373 CFAP97 BDNF-AS TIMP1 ENOX2 H4C4 COA5 ZNF223 TPCN2 CFAP184 PRXL2A CLNS1A MB EEF2K FHOD1 RNASEH1 KAT2B PKNOX2 MTFR2
NMRK1 GPALPP1 KYAT1 LINC-PINT CDH2 TMED4 ZNF581 UTP3 SLC44A3 SPON1 CCDC150 DHTKD1 CRTC1 ATM ARPIN-AP3S2 ENO4 ZSCAN25 PRPF40B SLC37A2 AP3B1 LRRC36 LDAF1 FBXO4 AOX1 APCDD1L
ORC1 PDIA3 CDC37L1 FAM221A EEF1A1 RALBP1 NHLRC1 SPIN2B POU2AF3 ISG20 SOCS6 ARL2 TRPC3 TXNL4B SUZ12 RTL10 PCNA KIF4A ZMYM5 LOC100134713 CEP57L1 PBLD RAB3D SESN2 ZNF843
ZNF114 WDR27 ATP10D ERMP1 CDIN1 VPS8 LOC730668 ITGB1BP2 NIPA1 PRAME RHOT2 ZNF767P ZNF816-ZNF321P GRIA4 ZNF174 EFL1 LOC100506866 NOL9 GDF5 DDX55 RNF216P1 FBXO43 NFE2L2 REPS1 FKBP3
CBLN2 SYNPO2 MAGOH ZBTB4 LAMC3 NAP1L1 TARS2 CTNNB1 RPL10A SLC9A8 SPC24 LUZP2 ALG14 CHMP1B CEP350 NIPSNAP3B UBE2E2 ZNF74 NDC80 CDH11 YWHAH OGDHL PRDM1 HNRNPA1L2 CAMK4
POMK ALKBH2 RASGRP1 RPS10-NUDT3 GOLIM4 COG2 TINF2 TOMM7 ABI3BP LRATD1 ZNF579 OGFOD1 LOC440288 CENPO CARINH NBPF10 UTP6 SLC31A2 POLDIP2 DCTD CFAP20DC FBXO46 MEG3 SPG21 LAMA2
RAB39B IKBKB VPS13A CHAC2 SFXN4 POLR1H C2orf68 RTTN RMDN3 ROR2 POP1 NEK4 ZNF586 WHRN OSMR SLC11A2 PPFIBP1 THOC2 NFE2 BACE2 VPS4B HIRIP3 CHMP5 PEX26 SAMD11
EMP2 TRMT61B SNRNP40 TAFA2 HRCT1 CLU MAGEH1 DHRS13 NID1 AMFR STEAP1B PTPRJ TMEM237 BCRP2 CTDSPL2 FNDC1 TRAF6 E2F7 CNPPD1 DNPH1 TNFAIP1 CCDC34 BMAL2 PECR FAM43A
STIP1 SYNGR2 SERGEF SLC36A1 MIF4GD TSHZ1 MBNL2 SPG11 GPR37 PTRHD1 MBD2 ZNF814 C1QBP CRTC3 ZNF554 USP2 ACP2 NDST2 TMEM260 PCDHB2 LMBR1L GOT2 ODC1 MGAT4B GRHPR
SNRPD1 NDUFB7 RUSF1 CDYL2 NECAP2 SLC12A2 RBM45 NEXN MIR4645 PRDX5 LOC439949 FZD2 SLX4 FBLN1 NUP107 ZNF33B GJA1 ZBBX CFAP410 ZPR1 S100A16 TXNL4A EDF1 ARHGAP22 ZNF180
